MEOX2 (mesenchyme homeobox 2)
Homo sapiens, ChEA3 tissue library, retina

Content: genes co-expressed with the factor in samples of this tissue

Co-expressed genes (300):
RPS29P13, RP11-358N4.6, BPI, ANKRD30A, REM1, OR5A1, UBASH3A, TDRD1, POTEA, MPL, SPACA3, APOC2, MTND4P2, MPIG6B, CHIA, RP5-1009N12.1, AC016696.1, OR1E2, MUC5B, MTATP6P20, MTND4LP17, HMGB1P8, OLA1P2, RP11-58H15.3, AC004824.1,
AC004824.2, CH17-125A10.1, KLK3, BMS1P12, RP11-382D8.5, SLC5A11, FAR2P4, MTND6P20, CDC27P1, GOLGA6B, OR5BB1P, PRR27, RP11-375N15.1, GHRHR, HSD17B13, TRAV12-1, RP11-345F18.1, PIK3R5, AGXT, RP11-163O19.10, LL22NC03-80A10.11, SIGLEC7, RP11-119J18.1, ITGAL, MYO18B,
GSDMA, NIBAN3, CD86, RP11-98P2.1, MGAT4D, AC005086.2, DNM1P46, DCDC2C, PRKXP1, MTND1P14, RP11-104C4.6, CTC-543D15.1, GOLGA6L2, CTSE, ODAPH, C10orf71, SNTN, NUTM1, CD28, FAM186A, AP001425.14, ZNF80, PRSS55, LY6G6E, CH17-60O17.11,
IGHVII-44-2D, RP11-466F5.6, B3GALT5, SIGLEC20P, AC105339.1, NPAP1P4, POTEG, AC156455.2, ILDR1, CYP4F9P, PRR30, RPL31P60, C3P1, RP11-368M16.3, CLPS, PIWIL3, SMPD4P1, TREML2, MTND4P24, KRT26, RP11-432M8.5, CCL15, TARM1, ZNF233, TMEM78,
OR1C1, IZUMO2, RP11-266I3.1, MEP1B, CLEC17A, AL353898.1, CCR4, APOA2, C1orf105, ELL2P4, TPTE2, VN2R3P, FAM120C, GPR132, DNAH10, PPP1R36, OR6K2, BPIFA4P, CDHR4, RP11-169D4.4, MTCO3P17, BCL2L15, MYCBPAP, RP11-342F21.1, SCGB2A2,
RP11-823P9.3, MTND2P33, AC136289.1, RP11-652G5.1, CYP4F3, CEACAM22P, CCDC170, ELF5, MTCO1P8, TMPRSS13, IGKV2D-28, RP11-182E14.1, ZNF396, NPAP1P2, ZAN, LAIR1, CYLC2, FPR1, WNT9B, AGBL1, DNAJC5B, RP3-454G6.2, KCTD19, MTCO1P48, PIGX,
RP11-421K23.1, CXXC1P1, MTCYBP5, RP11-574E24.3, COL6A5, PRAM1, CD22, USP18, LYPD5, CYP4F30P, IQCF1, MTCO1P25, BST1, IGHVII-30-43, RP11-536C10.13, OPRM1, VWA5B1, CTB-23I7.1, ASB4, KNG1, TMEM105, HSP90AB7P, CATSPERB, AC069513.1, OR7D2,
RPSAP7, ACSM5P1, GPR55, CTSW, AC005281.1, IL12RB1, PGA4, KLK2, MUC2, AC006335.11, NOS1, SPMIP11, IL36B, AADACL3, DNASE1L3, IL5RA, FRG2DP, BTG4, LOXHD1, GPR141, TRAV12-2, CDH26, GPX6, CYP4F12, CD300LD,
CYP2A7, C22orf42, MC2R, FFAR2, GOLGA6L7, SIGLEC11, POTED, C5AR2, LRRC77P, PLA2G4D, RP11-23E10.4, FAM153CP, P2RX7, MTCYBP15, TLR7, USP41P, STRC, SPATA2P1, ANKRD62, EFCAB11, SCRG1, MARVELD3, RP11-286N22.8, TIPE3, FFAR4,
NLRP8, GPRASP3P1, RP11-848G14.5, MUCL1, DSPP, MTCO2P6, BTLA, KRT2, RP11-56B16.1, COLEC10, CD226, MTND5P17, HMGN1P10, MTND2P40, FOXI1, MTCYBP7, AC114812.10, RP11-415D17.1, ARL11, RP11-719L21.1, SCML4, NANOGP1, AICDA, RPL29P2, OR6Y1,
AC019206.1, CLEC1A, LINC03042, MTND2P18, WASF5P, BX004987.1, MORC1, MROH7, CPHL1P, HNRNPA3P4, BCL2L14, LRRC36, CYP4F35P, RP11-404K5.2, RP11-294C11.8, ECEL1P2, SPINK9, KRT77, OIT3, IKZF3, OR6T1, RP11-844G16.1, IGHV3-36, HOXB13, TMEM213,
RP11-29O13.1, PRSS1, PCDHB1, CTD-2132H18.5, SSX2B, RP11-492D6.3, C1orf87, TRPC2, AC092933.4, FAM169BP, STPG4, KLRK1, CUBNP3, CCN6, APOC4, OR52W1, DMRTC2, PRAMEF30P, OR10K2, SERPINA9, ATP1A4, NCMAP, CDY17P, IGHV1-17, IGHV3-52
